Organism: Xenopus laevis
Source: Alliance of Genome Resources disease annotations
Evidence codes: IEA electronic annotation

Associated genes (2):
- ap3d1.L (adaptor related protein complex 3 subunit delta 1 L homeolog): implicated via orthology, IEA based on AP3D1 (Hsa)
- ap3d1.S (adaptor related protein complex 3 subunit delta 1 S homeolog): implicated via orthology, IEA based on AP3D1 (Hsa)

Disease: Hermansky-Pudlak syndrome 10
A Hermansky-Pudlak syndrome characterized by infantile onset of immunodeficiency, oculocutaneous albinism, and severe neurologic impairment, including severely delayed global development and intractable seizures that has material basis in homozygous mutation in the AP3D1 gene on chromosome 19p13.
Identifier: DOID:0061300
Synonyms: AP3D1-RELATED CONDITION; HPS10
Parent terms: is a Hermansky-Pudlak syndrome
